Organism: Homo sapiens
Source: ChEA3 tissue library, colon
Content: genes co-expressed with the factor in samples of this tissue

Co-expressed genes (300):
KIF6 NPFFR1 ZNF382 CFAP74 SSTR2 OLA1P3 HNRNPA1P54 TSPAN10 KIR3DX1 LDHAL6CP CCDC122 PKD1L2 RP11-307A17.2 CYP3A43 KCNA7 SAG PGBD4 FAM228B NANOG RP5-1000K24.2 TRIM73 ZNF527 MTO1 HTN1 CIMIP5
GALR1 ADGRD2 CYP4F8 RP11-231P20.2 CEACAM22P CYB5R5 OR7D2 PLEKHD1 CCDC30 ZNF445 FAM153CP KYNU DENND2C SLC36A2 SLC26A8 RP11-77H9.1 CFAP251 SLC35E3 INTU ZNF26 SLC7A14 RP11-169L17.3 CFAP97D1 LIN28A KLRD1
MLANA ZBTB8B SLC19A4P MYLK3 MCF2L2 ACBD7 AC110926.4 TMEM116 ZNF726 OPRM1 C2orf81 TOGARAM2 EFCAB6 WTIP RPS6KA5 CFAP221 CLN5 FAM227A RIPPLY3 CNDP1 SLC36A3 ST8SIA5 CYP1A2 TMEM192 MYCBPAP
AC008072.1 TTC7B CFAP92 SVOP CACNA1A YWHAQP5 CRX GOLGA6L22 UNC80 HTN3 FAM241A SFXN2 TCF23 ATXN3 ZSCAN30 WDR31 CFAP107 TMEM213 CTC-539A10.7 ZNF383 CCDC144A SHISA9 PLA2G2C TCTN1 FGF13
AP006285.1 AP006285.2 MORN3 RILPL1 ASB18 CCDC38 TRMT9B ZNF793 KCNB1 CTCFL SCD5 RP11-74M13.4 ZNF99 MAS1 ZNF774 NME7 KCNG4 STK33 WDPCP AMD1P4 ZNF554 UNC13C DMC1 SEC14L6 SLC1A6
P2RX5-TAX1BP3 ZNF891 IQCF3 SLC4A8 C2orf92 DRAXIN FTO RHD MTRFR MOBP RNF222 TNFRSF9 MGAT4C VWA5B1 PCDHA4 PLA2G4D KIAA2012 CCDC125 SCRG1 EPPIN FRRS1L USP8 AL023806.1 ASB3 PCDHGA8
FAM221A ZNF562 SLC4A5 ZDHHC15 ZNF843 PDE11A IDO2 OPA3 AP4S1 CTD-2554C21.2 ADAM32 PCDHA9 DRC8 RD3 CYP46A1 EFCAB12 ZNF713 CA6 TMPRSS11B ZFP42 SCAND2P SPATA6L ZNF850 RP11-1016B18.1 ZNF670-ZNF695
LYRM4 CTD-2521M24.4 CCL16 RGSL1 MDS2 CTB-167G5.6 BEND2 LCLAT1 HELB RP11-362F19.2 PINLYP C8orf34 STRC ZNF667 A2ML1 DNAAF1 RP11-809N15.3 RP11-15G8.1 AKR1B15 SLFN12L RBM22P2 FAM74A4 DYNAP GADL1 ANKLE1
TMC2 GRM6 POU5F2 NOX5 FRK AP002962.1 BSND ERVW-1 CREG2 HYAL4 EYS RP11-455G16.1 RPAP2 ZNF8 AC008132.13 MIPOL1 CYSLTR1 VENTXP4 ACOXL SLC27A5 CSMD3 CACNB4 OR11A1 CFAP69 L3MBTL4
EFCAB3 RDH16 PATE4 RP11-586D19.1 MORC4 FBXW12 SPTLC3 CDC20B ZFP82 ZKSCAN3 ZC3H11D PARP15 ZNF426 CTC-281F24.3 ZNF101 HNRNPA1P40 KCNV1 NEDD4 CYP27C1 RP11-111M22.2 PPP5D1P PXMP4 KCNJ14 RP11-570L14.1 PPIAL4G
CA5A LINC00933 CATSPERG KCNMB3 ZYG11A RP1L1 TECRL SRD5A1 TMEM212 ZNF716 ZBTB8A NIFKP4 SPATA31C1 ZNF568 SRARP RP11-484L7.2 CACNG8 NTRK3 C12orf76 TPH2 TCAF2 MYO15A FBXO15 AGBL1 TRIM72
FAM221B C5AR2 AC111200.2 ZNF506 ZNF471 LPO ORC4 L2HGDH ZNF665 SIGLEC15 ORAI2 GLIPR1L2 ASPA TEX9 GTF2IP7 ZNF791 PLEKHA5 INO80C GLB1L3 RP11-354K4.1 C12orf60 RP11-58E21.1 ZNF225 CNR2 GTF2IP11

Transcription factor: TERB1 (telomere repeat binding bouquet formation protein 1)
